Disease: autosomal recessive limb-girdle muscular dystrophy type 2H
Species: Mus musculus
Database: Rat Genome Database disease ontology annotations
Description: An autosomal recessive limb-girdle muscular dystrophy that has material basis in mutation in the gene encoding tripartite motif-containing protein-32 (TRIM32) on chromosome 9q.
Identifier: DOID:0110282
Synonyms: LGMD2H; LGMDR8; limb-girdle muscular dystrophy due to TRIM32 deficiency; limb-girdle muscular dystrophy type 2H; muscular dystrophy Hutterite type; sarcotubular myopathy
Parent terms: is a autosomal recessive limb-girdle muscular dystrophy
Evidence codes: IAGP association of genotype and phenotype; ISO sequence orthology

Genes annotated directly (3):
- Astn2 (astrotactin 2): ISO from ClinVar PMID:25741868
- Slc35d1 (solute carrier family 35 (UDP-glucuronic acid/UDP-N-acetylgalactosamine dual transporter), member D1): ISO from ClinVar PMID:25741868
- Trim32 (tripartite motif-containing 32): IAGP from MouseDO; ISO from CTD; ISO from OMIM
